# SETBP1

Organism: Homo sapiens
Source: miEAA, miRTarBase mature

microRNAs (43):
hsa-miR-218-5p, hsa-miR-3065-5p, hsa-miR-3126-5p, hsa-miR-32-3p, hsa-miR-342-5p, hsa-miR-3908, hsa-miR-3942-5p, hsa-miR-4264, hsa-miR-4282, hsa-miR-4302, hsa-miR-432-5p, hsa-miR-4521, hsa-miR-4651, hsa-miR-4664-5p, hsa-miR-4668-3p, hsa-miR-4703-5p, hsa-miR-4714-3p, hsa-miR-4735-5p, hsa-miR-4766-3p, hsa-miR-4768-5p, hsa-miR-4797-3p, hsa-miR-520f-5p, hsa-miR-541-3p, hsa-miR-5571-5p, hsa-miR-608,
hsa-miR-651-3p, hsa-miR-654-5p, hsa-miR-6733-3p, hsa-miR-6737-5p, hsa-miR-6742-5p, hsa-miR-6747-5p, hsa-miR-6769a-5p, hsa-miR-6769b-5p, hsa-miR-6812-5p, hsa-miR-6817-3p, hsa-miR-6819-5p, hsa-miR-6833-3p, hsa-miR-6873-3p, hsa-miR-6873-5p, hsa-miR-6875-5p, hsa-miR-7110-3p, hsa-miR-7151-5p, hsa-miR-92a-2-5p
